Set: positive regulation of interleukin-1 beta production
Species: Homo sapiens
Database: Harmonizome dataset GO Biological Process Annotations
Description: Any process that activates or increases the frequency, rate, or extent of interleukin-1 beta production. (Gene Ontology, GO_0032731)
Link: http://amigo.geneontology.org/amigo/term/GO:0032731
Set type: biological process
Association: gene-biological process associations from curated gene annotations
Measurement: association by literature curation

Genes (25):
AIM2 AZU1 CARD8 CASP1 CASP5 CCL19 CCL3 HSPB1 IFI16 IFNAR1 IFNG ISL1 JAK2 NLRP1 NLRP12 NLRP2 NLRP3 NOD2 P2RX7 PANX1 PYCARD PYDC1 SMAD3 TRIM16 WNT5A
